Organism: Homo sapiens
Source: ChEA3 tissue library, muscle
Content: genes co-expressed with the factor in samples of this tissue

Co-expressed genes (300):
CCNL2, AHSA2P, LENG8, CHKB, APBB3, ARGLU1, CDK5RAP3, TAF1C, TTLL3, LCAT, FAM193B, ABCD4, SIN3B, TMEM198B, CSAD, STK36, SNRNP70, GOLGA6L5P, NRBP2, ZNF862, ADAMTS10, FAM156A, KAT2A, STX16, SAP25,
DDX42, UPF3A, RP4-800G7.2, MSL1, MAPK8IP3, PRKRIP1, GABBR1, DTX3, MSANTD2, EGFL8, ACCS, PCED1A, TUBG2, SAXO4, SLC35E2B, CREBZF, RBM6, ACIN1, YJU2B, NISCH, FNBP4, AKAP17A, YJEFN3, DPH7, MZF1,
RABL2A, INTS3, LUC7L3, SLC26A10P, IFT27, PIGG, GIGYF1, MTMR11, SYNGAP1, MTMR9LP, ARHGAP33, DVL3, ACAP3, MAN2C1, LDB1, ZNF692, GOLGA8A, TBC1D3L, VAMP1, FAM229A, HGSNAT, MATCAP1, TFAP2E, TTC14, AC093838.4,
LTBP3, PLCG1, EVL, ARHGEF17, GDPD3, LUC7L, HDAC7, MST1P2, MINK1, FAM76B, MICALL2, CPSF7, LIME1, RUSF1, FHIP1B, PGGHG, BDH2, PHF1, BBS1, PRSS53, FHIP2B, TIA1, CENPT, SUPT7L, LZTS2,
LAPTM4A, GNRH1, CCS, AGER, SNX1, TEPSIN, CDK9, SRSF11, C4A, TSNAXIP1, LAG3, HCN3, GNB3, SRRM2, SPPL2B, ARFGAP1, RING1, ATAT1, KIAA1755, KCTD7, GOLGA8B, KCTD13, PABPC1L, ZMIZ2, CLK2,
PIAS3, ZGLP1, ARAP1, DXO, GPR173, DCST2, PHLDB1, SCNN1D, KIFC2, HOXB3, ADAMTS13, LZTR1, TSPAN11, ARHGEF25, CXXC1, DENND6B, BMP1, PLEKHG2, ARHGEF1, RP11-949J7.8, SORCS2, NSUN5P1, PIDD1, NPIPA1, RTL5,
MST1, ATF6B, PI4KAP2, C4B, STRADA, COL27A1, WASH2P, TTC31, SLC25A29, GPR107, TM9SF4, SUGP2, THBS3, LTB4R, CLSTN3, PHC1, DDX5, WSB1, LCNL1, PLXNB1, ABHD4, PNN, INO80E, C20orf96, CD46,
HDAC10, LPIN3, RP4-583P15.15, EFS, GBA1LP, ORMDL1, TULP3, PI4KAP1, ZNF384, MBD6, NINL, PPT2-EGFL8, ROBO3, ASIC3, ADGRB1, LRRC71, PLD2, TSSK3, INSRR, QTRT1, HERC2P2, ARL15, WDR6, PRMT2, ATXN7L3,
FBXO17, CIRBP, RP13-104F24.1, OVGP1, TRIB2, PTGDS, IDUA, AEBP1, TNPO2, EPB41L1, APP, RP11-274B21.4, KHNYN, RAB3IL1, AGAP6, PCGF3, LHFPL6, CD164, RHBDF1, NFATC4, CNOT12, CLCN6, ENTPD2, MIA, SEC63,
HNRNPDL, ITM2B, CROCC, SPIN3, GORASP1, NR1H3, STK11IP, LRRC75B, PTMS, COL16A1, FMO1, CYTH2, UNC119, POFUT2, CLASRP, LY6G5B, NPIPA7, APOD, PRCD, AADAT, SEPTIN2, IFT140, CDK10, TAC1, CPSF1,
MSTO2P, TNS2, TRAPPC14, CRAMP1, SIPA1, ZC2HC1A, BCL2L2, EFNB1, SH3BGRL, EPB41L2, DCDC2C, ATN1, VPS39, DLG4, PRRC2B, LL0XNC01-240C2.1, NAGK, PDGFRB, PRICKLE4, PPP1R12C, MYO15B, AAAS, KCNIP1, ANAPC2, RBM5,
IRF3, TAS2R5, ATXN2L, GRIPAP1, NAT9, ALLC, PCGF2, CRTC1, PLEKHA4, SHC2, CATSPERH, PNISR, DTX1, PCSK4, WASF2, BAZ2A, TMEM39A, AP1G2, SEPTIN8, TEAD3, SPIN2A, NBPF15, ARMH1, NEK3, OLFML2B

Transcription factor: ZNF251 (zinc finger protein 251)
